GO term: enzyme inhibitor activity
Species: Canis lupus familiaris
Database: Gene Ontology annotations
Description: A molecular function regulator that reduces a catalytic activity.
Identifier: GO:0004857
Parent terms: is a enzyme regulator activity; is a molecular function inhibitor activity
Child terms with annotated genes: GTPase inhibitor activity (2); ornithine decarboxylase inhibitor activity (3); telomerase inhibitor activity (6); cyclase inhibitor activity (5); kinase inhibitor activity (55); phosphatase inhibitor activity (37); peptidase inhibitor activity (180); peroxidase inhibitor activity (2); nitric-oxide synthase inhibitor activity (3); histone deacetylase inhibitor activity (1); lipase inhibitor activity (13); ubiquitin-protein transferase inhibitor activity (6); nuclease inhibitor activity (4); RNA polymerase inhibitor activity (5)
Aspect: molecular function
Further genes annotated only to more specific terms: 315
Evidence codes: IBA biological aspect of ancestor; IEA electronic annotation; ISS sequence or structural similarity

Genes annotated directly (1):
- PDE6G (phosphodiesterase 6G): enables, ISS

Genes annotated directly: enables, IEA (25):
ANGPTL3 ANGPTL4 APBA3 CCAR2 COXFA4L2 CRIM1 DTX3L DYNLL1 ECSIT ETFRF1 FLCN FRY GCKR NOTCH1 NRARP PHPT1 PPIF PPP1R12A PPP1R12B RD3 SCG5 SERPINE1 SNCA TMX1 WDTC1

Genes annotated directly: enables, IBA; IEA (4):
PPP1R16B, TXNIP, GCHFR, PPP1R12C
